esophagus smooth muscle contraction
Homo sapiens, Harmonizome dataset GO Biological Process Annotations 2025

A process in which force is generated within smooth muscle tissue, resulting in a change in muscle geometry. This process occurs in the esophagus. Force generation involves a chemo-mechanical energy conversion step that is carried out by the actin/myosin complex activity, which generates force through ATP hydrolysis. The esophagus is the muscular membranous segment between the pharynx and the stomach in the upper gastrointestinal tract. (Gene Ontology, GO_0014846)

Link: http://amigo.geneontology.org/amigo/term/GO:0014846
Set type: biological process
Association: gene-biological process associations from curated gene annotations
Measurement: association by literature curation

Genes (2):
SULF2 SULF1
